Organism: Homo sapiens
Source: Enrichr library Rare Diseases AutoRIF ARCHS4 Predictions
Set type: genes associated with a disease
Resource: https://amp.pharm.mssm.edu/geneshot/

Genes (200):
A2ML1, AADACL2, ABCA12, ADGRF4, AHNAK2, ALDH3B2, ALOX12B, ALOXE3, ANXA8L1, AQP3, ASPRV1, BPIFC, C1orf116, CALML3, CALML5, CAPNS2, CARD18, CASP14, CDSN, CERS3, CLCA2, CLDN1, CLTB, CNFN, CRCT1,
CRYBG1, CRYBG2, CST6, CSTA, CSTB, CTC-518B2.8, CWH43, CYP4F22, DEFB103A, DEFB103B, DEFB4A, DEFB4B, DMKN, DSC1, DSC2, DSC3, DSG1, DSG3, DSP, DUOXA1, ECM1, EHF, EPHX3, EPS8L1, EVPL,
FAM25A, FAM25BP, FCHSD1, FLG, FLG2, FOSL2, FOXN1, GJB2, GJB3, GJB4, GJB5, GJB6, GLTP, GRHL1, GRHL3, GSDMA, HR, IFFO2, IL20RB, IL36G, IL36RN, IL37, IRF6, ITPKC, IVL,
JUP, KCNK7, KCTD11, KLF5, KLK10, KLK13, KLK5, KLK7, KLK8, KPLCE, KPRP, KRT1, KRT10, KRT14, KRT16, KRT16P3, KRT16P4, KRT17, KRT17P2, KRT2, KRT23, KRT6A, KRT6B, KRT6C, KRT77,
KRT78, KRTDAP, LAD1, LCE1A, LCE1B, LCE1C, LCE1E, LCE1F, LCE2A, LCE2B, LCE2C, LCE2D, LCE3D, LCE3E, LCE6A, LGALS7, LGALS7B, LIPM, LORICRIN, LY6D, LY6G6C, LYPD3, MAB21L4, MAP3K6, MTRNR2L2,
NCCRP1, NDRG1, NECTIN1, NECTIN4, NLRP10, OVOL1, PERP, PGLYRP3, PGLYRP4, PI3, PKP1, PKP3, PLA2G2F, PLA2G4D, PLA2G4E, PLA2G4F, PNLIPRP3, POF1B, PPARD, PPL, PRSS22, PSAPL1, RAB25, RARG, RDH12,
RHCG, RNASE7, RNF39, RP1-20N18.10, S100A14, S100A7, S100A7A, SACK1B, SACK1C, SACK1G, SBSN, SCEL, SDC1, SDCBP2, SDR16C5, SDR9C7, SERPINA12, SERPINB12, SERPINB13, SERPINB4, SERPINB5, SERPINB7, SFN, SLC10A6, SLURP1,
SPINK5, SPRR1A, SPRR1B, SPRR2A, SPRR2B, SPRR2D, SPRR2E, SPRR2F, SPRR2G, SULT2B1, TACSTD2, TGM1, TGM3, TMBIM1, TMEM79, TMEM86A, TMPRSS11D, TMPRSS13, TP63, TRIM29, WFDC12, WFDC5, XKRX, ZDHHC5, ZNF750

Gene set: Ichthyosiform erythroderma nonbullous congenital
